Disease: pontocerebellar hypoplasia type 2D
Species: Rattus norvegicus
Database: Alliance of Genome Resources disease annotations
Description: A pontocerebellar hypoplasia that is characterized by progressive microcephaly, profound intellectual disability, spasticity and seizure, has material basis in autosomal recessive inheritance of mutation in the SEPSECS gene.
Identifier: DOID:0060270
Synonyms: CEREBELLOCEREBRAL ATROPHY, PROGRESSIVE; PCCA; PCH2D
Parent terms: is a autosomal recessive disease; is a pontocerebellar hypoplasia type 2
Evidence codes: IEA electronic annotation

Associated genes (1):
- Sepsecs (Sep (O-phosphoserine) tRNA:Sec (selenocysteine) tRNA synthase): implicated via orthology, IEA based on SEPSECS (Hsa)
